Loperamide hydrochloride
Homo sapiens, DSigDB

Evidence: approved drug, PubChem bioassay activity

Targets (18):
- CFTR (CF transmembrane conductance regulator)
- BRCA1 (BRCA1 DNA repair associated)
- TDP1 (tyrosyl-DNA phosphodiesterase 1): Potency 5.1735 uM; Potency 8.1995 uM
- CACNA1H (calcium voltage-gated channel subunit alpha1 H)
- BARD1 (BRCA1 associated RING domain 1)
- DRD3 (dopamine receptor D3)
- MAP4K2 (mitogen-activated protein kinase kinase kinase kinase 2)
- OPRM1 (opioid receptor mu 1)
- KCNH2 (potassium voltage-gated channel subfamily H member 2): Potency 0.3981 uM
- IDH1 (isocitrate dehydrogenase (NADP(+)) 1): Potency 18.3564 uM
- DRD1 (dopamine receptor D1)
- NPY2R (neuropeptide Y receptor Y2)
- OPRD1 (opioid receptor delta 1)
- MDM2 (MDM2 proto-oncogene)
- ABCB1 (ATP binding cassette subfamily B member 1)
- MAP1LC3A (microtubule associated protein 1 light chain 3 alpha)
- IL1B (interleukin 1 beta)
- MDM4 (MDM4 regulator of p53)
